CDP-diacylglycerol biosynthetic process
Pseudomonas aeruginosa PAO1, Gene Ontology annotations

The chemical reactions and pathways resulting in the formation of CDP-diacylglycerol, CDP-1,2-diacylglycerol, a substance composed of diacylglycerol in glycosidic linkage with cytidine diphosphate.

Identifier: GO:0016024
Synonyms: CDP-diacylglycerol anabolism; CDP-diacylglycerol biosynthesis; CDP-diacylglycerol formation; CDP-diacylglycerol synthesis
Parent terms: is a CDP-diacylglycerol metabolic process; is a glycerophospholipid biosynthetic process
Aspect: biological process
Evidence codes: IBA biological aspect of ancestor; IEA electronic annotation

Genes annotated directly (3):
- cdsA (phosphatidate cytidylyltransferase): involved in, IBA; IEA
- lptA (lysophosphatidic acid acyltransferase): involved in, IEA
- plsB (glycerol-3-phosphate acyltransferase): involved in, IEA
